Set: pyrimidine ribonucleoside metabolic process
Species: Homo sapiens
Database: Harmonizome dataset GO Biological Process Annotations 2015
Description: The chemical reactions and pathways involving any ribonucleoside, a nucleoside in which pyrimidine base is linked to a ribose (beta-D-ribofuranose) molecule. (Gene Ontology, GO_0046131)
Link: http://amigo.geneontology.org/amigo/term/GO:0046131
Set type: biological process

Genes (32):
UCK2, APOBEC3G, UPP1, RP2, NME1, UMPS, ENTPD4, AICDA, NME7, DPYD, APOBEC3H, NME6, NME8, APOBEC1, APOBEC3F, NME4, UPP2, NME5, CAD, CTPS2, NME3, NME9, CMPK1, CTPS1, DHODH,
UCKL1, UPRT, APOBEC3C, APOBEC2, AK3, CDA, UCK1
